# familial hyperinsulinemic hypoglycemia 4

Organism: Danio rerio
Source: Alliance of Genome Resources disease annotations
Evidence codes: IEA electronic annotation

A hyperinsulinemic hypoglycemia characterized by autosomal recessive inheritance of hyperinsulinemic hypoglycemia with seizures that has material basis in mutation in the HADH gene on chromosome 4q25.

Associated genes (1):
- hadh (hydroxyacyl-CoA dehydrogenase): implicated via orthology, IEA based on HADH (Hsa)

Identifier: DOID:0070215
Synonyms: HHF4; hyperinsulinemic hypoglycemia due to short chain 3-hydroxylacyl-CoA dehydrogenase deficiency; hyperinsulinism due to glutamodehydrogenase deficiency; hyperinsulinism due to SCHAD deficiency; hyperinsulinism due to short chain 3-hydroxylacyl-CoA dehydrogenase deficiency
Parent terms: is a autosomal recessive disease; is a hyperinsulinemic hypoglycemia
